Organism: Homo sapiens
Source: Enrichr library DepMap CRISPR GeneDependency CellLines 2023
Set type: genes whose CRISPR knockout reduces the fitness of a cancer cell line
Resource: https://depmap.org/

Genes (354):
UFC1, ALG8, LIAS, SLC4A7, FLII, IFITM2, HEATR3, PTP4A2, MED24, TIPARP, SLC33A1, BRCA2, PMM2, UBIAD1, CDCA3, SPATA31A7, TLCD1, POM121, THRAP3, RTTN, MARK2, ARHGEF7, FERMT2, PNISR, PTTG1,
PDS5A, SGCA, POLR1G, BCL6, LEMD2, NDE1, INTS15, VEZF1, STARD7, RAB6A, ARID1A, FOXO3B, UNC50, MED23, ALDOC, RBM10, DDN, ACSL3, SEC62, TRAPPC2L, NRDC, PDCD5, ILK, GPC2, RRAGA,
PCNP, HAPLN2, ENO1, NUP35, SLC25A38, VTI1B, SCYL1, TNNT2, DNLZ, FAF2, PRDM10, CDC42EP2, SRSF5, NAA35, FAM185A, ITGB5, AAAS, ATP13A1, SLC3A2, VPS54, LRRC71, VKORC1L1, KRTAP19-3, GPATCH1, RBM27,
COG6, MED19, PTAR1, SCNM1, ATRN, UBE2H, RRAGC, ALG10B, RHBDF1, SLX9, CARM1, TADA3, RSAD1, PAQR6, GPAT2, AFDN, ZNF687, WBP4, HNRNPR, FRG2C, ELOF1, DICER1, BRK1, BAP1, OST4,
RANBP1, RCC2, TPRKB, INS, PDCL, CNOT2, CAD, TEDC1, CEPT1, XYLT2, PPIP5K2, SENP7, MCMBP, VPS16, UFL1, NSMCE4A, CAMLG, EPS8L3, CENPP, ZC3H13, GLI1, PIGH, TOR1AIP2, ZFP36L1, HCFC1R1,
HJV, COASY, LEO1, EGLN1, AHCYL1, ICMT, TEAD1, IWS1, TMSB10, TSEN34, SP2, WWTR1, MKRN1, ENSA, PSMG1, ZW10, NKAPD1, OR4C46, SLC25A5, IMMT, DPPA5, JMJD6, PTPN1, IGLON5, FGFR1,
PIGS, HEXIM1, ARPC2, CERT1, BLTP2, ZNFX1, RBM18, TUBE1, P2RY6, H3C11, VOPP1, CHP1, RHOA, KRTAP10-9, H2AC7, SPTLC2, API5, WAC, TAF13, BCAR1, VCL, ZNF143, SRSF4, MORF4L1, GLS,
CTBP2, H2BC3, CDK6, TRMT6, ANKRD17, PEF1, PGBDF, TM9SF2, C19orf25, MDC1, SLF1, BRCA1, DUXA, SCAF1, DSCC1, GMNN, FUS, ZRANB2, DOCK5, AKIRIN1, RBM15, CCDC93, PNKP, PTBP1, ADRM1,
NR2C2AP, TAF1D, KPNA2, SGPP1, PKN2, CFDP1, CHTF8, GGNBP2, LAMTOR4, HMGN1, THOC6, PHF12, E2F3, CUL7, THAP5, PRDX2, DRAP1, SEPTIN9, TNS3, HUS1, RICTOR, COP1, LMNB1, SYNCRIP, DAXX,
SPINT1, MEMO1, SINHCAF, SLC35B2, BHLHA15, RMI2, TADA2A, EGR2, PTP4A1, PPP4R3A, CNOT7, TRIM28, WDR44, PTK2, LENG1, EDF1, ACACA, ELOA, RGP1, ROCK1, UFM1, C9orf78, CRK, HEMK2, FANCM,
ITGAV, TMEM230, UBE4B, RCOR1, FOXM1, NUP58, PIK3R4, CIP2A, CERS2, BTAF1, TSC22D2, REV3L, KRTCAP2, CENPX, B3GAT3, ATP7A, BET1, EDC4, ATRX, HSD17B12, SLC1A5, CDK5RAP3, NCOA4, SEPSECS, CHTOP,
ZFX, CLK2, YEATS2, PRDX1, SPRING1, CA5A, METTL15, NSMCE2, UBE2S, BTG1, YAP1, ARMC5, BRMS1, PALB2, KAT2A, OTUB1, CTXN1, SPTSSA, TECR, SLC38A2, RBSN, SMS, BAZ1B, MBTPS2, SEPHS2,
TEDC2, CDS2, YJEFN3, TLN1, GET4, SLC25A28, SLC39A10, YTHDF2, UBA5, MDM4, COG5, RTRAF, AKTIP, LAGE3, RNF40, RTN3, CDH2, MDM2, TAPT1, SDC1, RAB10, ATXN10, CIAO2A, TGFBR2, SREBF1,
MGRN1, WDR26, GDF1, COG7, NFE2L2, CAPRIN1, PRKRIP1, SQSTM1, COG2, H2BC26, MAEA, ELMO2, BARD1, NISCH, TUBD1, HS2ST1, DDRGK1, CIT, PI4KB, EXT1, ELAVL1, ZNHIT1, NCKAP1, TEAD3, FASN,
PPM1G, SLC29A2, RSPH9, TOR2A

Gene set: LO68
